Organism: Mus musculus
Source: miEAA, GO Annotations indirect mature

microRNAs (12):
mmu-miR-1199-5p, mmu-miR-17-5p, mmu-miR-1958, mmu-miR-26a-5p, mmu-miR-335-3p, mmu-miR-340-5p, mmu-miR-433-3p, mmu-miR-494-3p, mmu-miR-541-5p, mmu-miR-669c-5p, mmu-miR-677-5p, mmu-miR-7b-5p

microRNA set: ubiquitin-dependent protein catabolic process via the N-end rule pathway (GO:0071596)
